Type II interferon signaling (IFNG)(Mus musculus)
Mus musculus (genes given as human orthologs), Harmonizome dataset WikiPathways Pathways

Link: http://www.wikipathways.org/instance/WP1253_r71753
Set type: pathway

Genes (44):
- IL1B (interleukin 1 beta)
- TAP1 (transporter 1, ATP binding cassette subfamily B member)
- PTPN11 (protein tyrosine phosphatase non-receptor type 11)
- GBP3 (guanylate binding protein 3)
- SOCS3 (suppressor of cytokine signaling 3)
- H4C3 (H4 clustered histone 3)
- H4C8 (H4 clustered histone 8)
- IRF2 (interferon regulatory factor 2)
- IRF4 (interferon regulatory factor 4)
- PSMB9 (proteasome 20S subunit beta 9)
- H4C6 (H4 clustered histone 6)
- STAT1 (signal transducer and activator of transcription 1)
- JAK2 (Janus kinase 2)
- ISG15 (ISG15 ubiquitin like modifier)
- JAK1 (Janus kinase 1)
- NOS2 (nitric oxide synthase 2)
- CXCL10 (C-X-C motif chemokine ligand 10)
- SOCS1 (suppressor of cytokine signaling 1)
- SPI1 (Spi-1 proto-oncogene)
- ICAM1 (intercellular adhesion molecule 1)
- IFNG (interferon gamma)
- IRF9 (interferon regulatory factor 9)
- CYBB (cytochrome b-245 beta chain)
- CIITA (class II major histocompatibility complex transactivator)
- H4C15 (H4 clustered histone 15)
- IFNGR1 (interferon gamma receptor 1)
- H4C12 (H4 clustered histone 12)
- IFNGR2 (interferon gamma receptor 2)
- IRF8 (interferon regulatory factor 8)
- H4C16 (H4 histone 16)
- IFNB1 (interferon beta 1)
- H4C14 (H4 clustered histone 14)
- IRF1 (interferon regulatory factor 1)
- REG1A (regenerating family member 1 alpha)
- IFIT2 (interferon induced protein with tetratricopeptide repeats 2)
- H4C9 (H4 clustered histone 9)
- H4C13 (H4 clustered histone 13)
- STAT2 (signal transducer and activator of transcription 2)
- PRKCD (protein kinase C delta)
- H4C2 (H4 clustered histone 2)
- H4C1 (H4 clustered histone 1)
- H4C4 (H4 clustered histone 4)
- H4C11 (H4 clustered histone 11)
- EIF2AK2 (eukaryotic translation initiation factor 2 alpha kinase 2)
